PWP2
Homo sapiens, miEAA, NPInter mature

microRNAs (18):
- hsa-miR-125a-3p
- hsa-miR-125b-1-3p
- hsa-miR-136-3p
- hsa-miR-181b-3p
- hsa-miR-188-3p
- hsa-miR-18b-3p
- hsa-miR-204-5p
- hsa-miR-211-5p
- hsa-miR-2114-3p
- hsa-miR-216b-5p
- hsa-miR-342-3p
- hsa-miR-34b-3p
- hsa-miR-376a-5p
- hsa-miR-4280
- hsa-miR-4319
- hsa-miR-455-3p
- hsa-miR-573
- hsa-miR-605-5p
